# phytochelatin-metal complex formation

Organism: Candidozyma auris
Source: Gene Ontology annotations
Aspect: biological process
Evidence codes: IEA electronic annotation

A phytochelatin metabolic process in which a metal is incorporated with phytochelatin to form a complex.

Genes annotated directly (1):
- B9J08_004998: acts upstream of or within, IEA

Identifier: GO:0090423
Parent terms: is a phytochelatin metabolic process
